Organism: Caenorhabditis elegans
Source: Alliance of Genome Resources curated wild-type expression

Genes expressed here (17):
- B0454.5 (uncharacterized protein): (adult Ce, in situ reporter) PMID:26048561; (larva Ce, in situ reporter) PMID:26048561
- cdh-3 (Cadherin-3): (Nematoda Life Stage, RNA in situ) PMID:31488562
- cdh-4 (Cadherin-4): (Nematoda Life Stage, RNA in situ) PMID:31488562
- ceh-13 (Homeobox protein ceh-13): (Nematoda Life Stage, in situ reporter) PMID:18981268
- cgef-1 (DH domain-containing protein): (L1 larva Ce, in situ reporter) PMID:37756590
- fzr-1 (Fizzy-related protein homolog): (larva Ce, in situ reporter) PMID:25562820
- glp-1 (glp-1/Notch intracellular domain): (Nematoda Life Stage, in situ reporter) PMID:23305862
- grl-5 (Ground-like domain-containing protein): (3-fold embryo Ce, in situ reporter) PMID:33872306; (Nematoda Life Stage, in situ reporter) PMID:31615656
- grl-7 (Ground-like domain-containing protein): (3-fold embryo Ce, in situ reporter) PMID:33872306; (Nematoda Life Stage, in situ reporter) PMID:31615656
- lin-12 (lin-12/Notch intracellular domain): (Nematoda Life Stage, in situ reporter) PMID:23305862
- lin-39 (Homeobox protein lin-39): (Nematoda Life Stage, in situ reporter) PMID:18981268; (Nematoda Life Stage, in situ reporter) PMID:21177963
- lmn-1 (Lamin-1): (Nematoda Life Stage, expression assay) PMID:27697906
- pry-1 (Axin-like protein pry-1): (Nematoda Life Stage, in situ reporter) PMID:24569038
- ptr-18 (Patched-related protein 18): (3-fold embryo Ce, in situ reporter) PMID:33872306
- ttr-3 (Transthyretin-like protein 3): (Nematoda Life Stage, in situ reporter) PMID:26048561
- Y43C5A.3 (FIP (Fungus-Induced Protein) Related): (Nematoda Life Stage, in situ reporter) PMID:26048561
- ztf-6 (Zinc finger protein ztf-6): (L2 larva Ce, in situ reporter) PMID:29301976; (L1 larva Ce, in situ reporter) PMID:29301976

Further genes annotated to more specific terms (53):
- apr-1 (Adenomatous polyposis coli protein;Adenomatous polyposis coli protein-related protein 1)
- bar-1 (Beta-catenin/armadillo-related protein 1)
- baz-2 (Bromodomain adjacent to zinc finger domain protein 2)
- ceh-20 (Homeobox protein ceh-20)
- cul-2 (Cullin-2)
- cwn-1 (Protein Wnt-1)
- cye-1 (G1/S-specific cyclin-E)
- daf-12 (Nuclear hormone receptor HR3;Nuclear hormone receptor family member daf-12)
- daf-3 (Smad protein daf-3)
- dpy-19 (C-mannosyltransferase dpy-19)
- dpy-7 (Cuticle collagen dpy-7)
- dre-1 (F-box domain-containing protein;F-box protein dre-1)
- egl-18 (Putative transcription factor egl-18)
- egl-20 (Protein Wnt)
- elt-3 (Transcription factor elt-3)
- elt-6 (Transcription factor elt-6)
- eor-1 (C2H2-type domain-containing protein;Zinc finger protein)
- eor-2 (EOR-2)
- ets-4 (Transcription factor ets-4)
- flp-21 (GLGPRPLRF-amide)
- hbl-1 (C2H2-type domain-containing protein;Hunchback-like protein)
- hlh-3 (Helix-loop-helix protein 3)
- let-502 (Rho-associated protein kinase let-502)
- let-70 (Ubiquitin-conjugating enzyme E2 2)
- lin-14 (Protein lin-14)
- lin-17 (Frizzled-4)
- lpr-1 (Lipocalin domain-containing protein;Lipocln_cytosolic_FA-bd_dom domain-containing protein)
- mab-5 (Homeobox protein mab-5)
- mcm-4 (DNA replication licensing factor mcm-4)
- mel-11 (cGMP-dependent protein kinase interacting domain-containing protein)
- mig-5 (Segment polarity protein dishevelled homolog mig-5)
- mir-57 (ncRNA)
- nhr-25 (Nuclear hormone receptor family member nhr-25)
- nhr-40 (Nuclear hormone receptor family member nhr-40)
- nos-2 (Nanos-type domain-containing protein)
- pal-1 (Homeobox protein pal-1)
- pax-3 (Paired box protein 3 homolog)
- plx-1 (Sema domain-containing protein)
- plx-2 (Plexin-2)
- pos-1 (RNA-binding protein pos-1)
- psa-3 (Transcriptional coregulator psa-3)
- qua-1 (Protein qua-1)
- ref-2 (Zinc finger transcription factor ref-2)
- spat-1 (Protein aurora borealis)
- ten-1 (EGF-like domain-containing protein;Teneurin-1;Tox-GHH domain-containing protein)
- unc-40 (Netrin receptor unc-40)
- unc-6 (Netrin unc-6)
- unc-73 (CRAL-TRIO domain-containing protein;DH domain-containing protein;Rho guanine nucleotide exchange factor 26;Triple functional domain protein)
- unc-83 (KASH domain-containing protein;Nuclear migration protein unc-83)
- vab-1 (Ephrin receptor 1)
- vab-15 (Homeobox protein vab-15)
- wrt-8 (Warthog protein 8 N-product)
- xnd-1 (X chromosome NonDisjunction factor)

Structure: ventral cord blast cell
Blast cell lying ventrolaterally in the late embryo and L1 larval stage which divides during the late L1 larva in stereotypical reiterated fashion to give rise to many motor neurons which begin function in the ventral cord and preanal ganglion of the early L2 larva, as well as hypodermal cells (which fuse into hyp7) and a series of programmed cell deaths. In addition, the Pn.p daughters of P3 through P8 lineages persist without fusing into the hyp7 syncytium until mid L3 stage when they can be induced to divide further to produce vulval epithelial cells (vulA - vulF) or more hyp7 cells. P0 is also known as W.
Identifier: WBbt:0008115
Parent terms: is a blast cell
Child terms with annotated genes: P12 (41); P11 (40); P9/10R (7); P9/10L (8); P7/8R (1); P7/8L (2); P5/6R (1); P5/6L (2); P3/4R (1); P3/4L (2); P1/2L (1); P1 (33); P2 (34); P3 (31); P4 (34); P5 (33); P6 (34); P7 (35); P8 (33); P9 (35); P10 (34); P11/12L (1); P11/12R (1)
